pdk1
Homo sapiens, Harmonizome dataset Phosphosite Textmining Biological Term Annotations

pyruvate dehydrogenase kinase, isozyme 1. Pyruvate dehydrogenase (PDH) is a mitochondrial multienzyme complex that catalyzes the oxidative decarboxylation of pyruvate and is one of the major enzymes responsible for the regulation of homeostasis of carbohydrate fuels in mammals. The enzymatic activity is regulated by a phosphorylation/dephosphorylation cycle. Phosphorylation of PDH by a specific pyruvate dehydrogenase kinase (PDK) results in inactivation. Multiple alternatively spliced transcript variants have been found for this gene. [provided by RefSeq, Jun 2013] (NCBI Entrez Gene Database, 5163)

Set type: biological term
Association: protein-biological term associations by occurrence of biological term in abstracts of publications describing phosphosite on protein
Measurement: association by text-mining

Genes (72):
- AKT1 (AKT serine/threonine kinase 1)
- AKT2 (AKT serine/threonine kinase 2)
- AKT3 (AKT serine/threonine kinase 3)
- BAD (BCL2 associated agonist of cell death)
- CARHSP1 (calcium regulated heat stable protein 1)
- CD19 (CD19 molecule)
- CDK1 (cyclin dependent kinase 1)
- CHCHD3 (coiled-coil-helix-coiled-coil-helix domain containing 3)
- CREB1 (cAMP responsive element binding protein 1)
- EEF2K (eukaryotic elongation factor 2 kinase)
- EIF4B (eukaryotic translation initiation factor 4B)
- FLNC (filamin C)
- FOS (Fos proto-oncogene, AP-1 transcription factor subunit)
- FOXO1 (forkhead box O1)
- FOXO3 (forkhead box O3)
- FOXO4 (forkhead box O4)
- FYN (FYN proto-oncogene, Src family tyrosine kinase)
- GAB1 (GRB2 associated binding protein 1)
- GSK3A (glycogen synthase kinase 3 alpha)
- GSK3B (glycogen synthase kinase 3 beta)
- H3C1 (H3 clustered histone 1)
- IRS1 (insulin receptor substrate 1)
- ITCH (itchy E3 ubiquitin protein ligase)
- ITGB3 (integrin subunit beta 3)
- MAP2K1 (mitogen-activated protein kinase kinase 1)
- MAP2K2 (mitogen-activated protein kinase kinase 2)
- MAP3K5 (mitogen-activated protein kinase kinase kinase 5)
- MAPK1 (mitogen-activated protein kinase 1)
- MAPK14 (mitogen-activated protein kinase 14)
- MAPK3 (mitogen-activated protein kinase 3)
- MAPKAPK2 (MAPK activated protein kinase 2)
- MDM2 (MDM2 proto-oncogene)
- MTOR (mechanistic target of rapamycin kinase)
- MYC (MYC proto-oncogene, bHLH transcription factor)
- NDRG1 (N-myc downstream regulated 1)
- NEDD4L (NEDD4 like E3 ubiquitin protein ligase)
- NOS3 (nitric oxide synthase 3)
- PAK1 (p21 (RAC1) activated kinase 1)
- PDHA1 (pyruvate dehydrogenase E1 subunit alpha 1)
- PDHA2 (pyruvate dehydrogenase E1 subunit alpha 2)
- PDPK1 (3-phosphoinositide dependent protein kinase 1)
- PFKFB2 (6-phosphofructo-2-kinase/fructose-2,6-biphosphatase 2)
- PIK3AP1 (phosphoinositide-3-kinase adaptor protein 1)
- PKN1 (protein kinase N1)
- PKN2 (protein kinase N2)
- PRKACA (protein kinase cAMP-activated catalytic subunit alpha)
- PRKCA (protein kinase C alpha)
- PRKCB (protein kinase C beta)
- PRKCD (protein kinase C delta)
- PRKCE (protein kinase C epsilon)
- PRKCI (protein kinase C iota)
- PRKCZ (protein kinase C zeta)
- PTEN (phosphatase and tensin homolog)
- PTPN11 (protein tyrosine phosphatase non-receptor type 11)
- PXN (paxillin)
- RAF1 (Raf-1 proto-oncogene, serine/threonine kinase)
- RPS6 (ribosomal protein S6)
- RPS6KA1 (ribosomal protein S6 kinase A1)
- RPS6KA2 (ribosomal protein S6 kinase A2)
- RPS6KA3 (ribosomal protein S6 kinase A3)
- RPS6KA5 (ribosomal protein S6 kinase A5)
- RPS6KA6 (ribosomal protein S6 kinase A6)
- RPS6KB1 (ribosomal protein S6 kinase B1)
- RPS6KB2 (ribosomal protein S6 kinase B2)
- SGK1 (serum/glucocorticoid regulated kinase 1)
- SGK2 (serum/glucocorticoid regulated kinase 2)
- SGK3 (serum/glucocorticoid regulated kinase family member 3)
- SRC (SRC proto-oncogene, non-receptor tyrosine kinase)
- STAT1 (signal transducer and activator of transcription 1)
- STAT3 (signal transducer and activator of transcription 3)
- TSC2 (TSC complex subunit 2)
- TSSK3 (testis specific serine kinase 3)
